Relations of Homo sapiens CEACAM16 in curated interaction databases, through Pathway Commons

CEACAM16 interacts with CBL (BioGRID) [PMID 33961781]; DST (BioGRID) [PMID 33961781]; EEA1 (BioGRID) [PMID 33961781]; GCA (BioGRID) [PMID 33961781]; MPP1 (BioGRID) [PMID 33961781]; NSD1 (BioGRID) [PMID 33961781]; ODF2 (BioGRID) [PMID 33961781]; OXSR1 (BioGRID) [PMID 33961781]; PSMG2 (BioGRID) [PMID 33961781]; RELCH (BioGRID) [PMID 33961781]; SBNO1 (BioGRID) [PMID 33961781]; SNX5 (BioGRID) [PMID 33961781]; USO1 (BioGRID) [PMID 33961781].